peptidyl-hypusine biosynthetic process
Aspergillus nidulans FGSC A4, Gene Ontology annotations

The modification of peptidyl-lysine to form hypusine, peptidyl-N6-(4-amino-2-hydroxybutyl)-L-lysine, an unusual amino acid synthesized post-translationally.

Identifier: GO:0008612
Synonyms: hypusine anabolism; hypusine anabolism from peptidyl-lysine; hypusine biosynthesis; hypusine biosynthetic process; hypusine biosynthetic process from peptidyl-lysine; hypusine formation
Parent terms: is a biosynthetic process; is a protein maturation
Aspect: biological process
Evidence codes: IEA electronic annotation

Genes annotated directly (2):
- ANIA_08075 (deoxyhypusine synthase): involved in, IEA
- lia1: involved in, IEA
